Amia calva: curated Gene Ontology annotations
Source: UniProt-GOA
Evidence codes: IDA direct assay; ISS sequence or structural similarity

cytochrome-c oxidase activity (molecular function, GO:0004129)
- mt-co2 (Cytochrome c oxidase subunit 2): enables, ISS
- mt-co1 (Cytochrome c oxidase subunit 1): enables, ISS

neuropeptide hormone activity (molecular function, GO:0005184)
- vip (Vasoactive intestinal peptide): enables, ISS

type 1 vasoactive intestinal polypeptide receptor binding (molecular function, GO:0031891)
- vip: enables, ISS

extracellular region (cellular component, GO:0005576)
- P84773 ([Trp5]-bradykinin): located in, IDA PMID:7651903

mitochondrial inner membrane (cellular component, GO:0005743)
- mt-cyb (Cytochrome b): located in, ISS
- mt-co2: located in, ISS
- mt-co1: located in, ISS

respiratory chain complex IV (cellular component, GO:0045277)
- mt-co2: part of, ISS
- mt-co1: part of, ISS

adenylate cyclase-activating G protein-coupled receptor signaling pathway (biological process, GO:0007189)
- vip: involved in, ISS

mRNA stabilization (biological process, GO:0048255)
- vip: involved in, ISS

negative regulation of blood pressure (biological process, GO:0045776)
- P84773: involved in, IDA PMID:7651903

negative regulation of smooth muscle contraction (biological process, GO:0045986)
- P84773: involved in, IDA PMID:7651903

positive regulation of blood pressure (biological process, GO:0045777)
- P84773: involved in, IDA PMID:7651903

positive regulation of smooth muscle contraction (biological process, GO:0045987)
- P84773: involved in, IDA PMID:7651903

prolactin secretion (biological process, GO:0070459)
- vip: involved in, ISS
